# rounding

Organism: Homo sapiens
Source: Harmonizome dataset GeneRIF Biological Term Annotations
Set type: biological term
Association: gene-biological term associations from literature-supported statements describing functions of genes
Measurement: association by literature curation

Genes (12):
- BAG6 (BAG cochaperone 6)
- CTTN (cortactin)
- PTK2 (protein tyrosine kinase 2)
- MAPK14 (mitogen-activated protein kinase 14)
- VASP (vasodilator stimulated phosphoprotein)
- ITGB1 (integrin subunit beta 1)
- SPN (sialophorin)
- PTPN11 (protein tyrosine phosphatase non-receptor type 11)
- CASP3 (caspase 3)
- TRPM7 (transient receptor potential cation channel subfamily M member 7)
- MAPK8 (mitogen-activated protein kinase 8)
- CAPN2 (calpain 2)
